Organism: Homo sapiens
Source: Enrichr library lncHUB lncRNA Co-Expression
Set type: genes whose expression correlates most with the named gene across public RNA-seq samples
Resource: https://amp.pharm.mssm.edu/lnchub/

Genes (100):
PIBF1 TMTC3 EIF2B5 MAGEA11 OTX1 RNASE10 TRAF7 NECTIN1 MARK1 WDR53 FZD6 PERP OR6C70 GPC1 DLG1 TBCCD1 PAK2 RSRC1 ACAP2 TRIM7 MFN1 LAD1 HR DIS3 IRF6
RAPGEFL1 TRIM29 ACTL6A KRT5 ADH7 PSMD11 CYP2S1 TP63 DSG3 XXYLT1 PEDS1 BICD2 SENP5 ZFP64 SACK1H SACK1B OPA1 MRPL47 PIGX SLC52A1 MSL2 FANCE B4GALT4 PSMD2 RAET1L
KLC3 PKP1 DVL3 SAGE1 FBXO45 DSC3 ULBP2 RNF168 ARTN GMPS SPAST ABCC1 PPFIA1 PCYT1A ABCA13 CEP170B RNF7 SLC39A4 PDCD10 ECT2 ATP1B3 EIF4G1 NCK1 KRT6A BORA
KPNA4 F11R HORMAD1 CMIP FAT2 NFE2L2 BRCA2 DEFB133 KLF5 INAVA C1QTNF12 NRARP TET3 IGF2BP3 ALG3 REEP4 ITGB4 ABCC5 USH1G FADD NAA50 LSG1 MZT1 MCF2L2 DNAJB11

Set: LINC00392
